GO term: tRNA methylation
Species: Schizosaccharomyces pombe
Database: Gene Ontology annotations
Description: The posttranscriptional addition of methyl groups to specific residues in a tRNA molecule.
Identifier: GO:0030488
Parent terms: is a RNA methylation; is a tRNA modification
Child terms with annotated genes: tRNA nucleoside ribose methylation (3); tRNA N1-guanine methylation (2); tRNA N2-guanine methylation (2); tRNA C5-cytosine methylation (3); mitochondrial tRNA methylation (1); tRNA (guanine-N7)-methylation (2); tRNA C3-cytosine methylation (2)
Aspect: biological process
Evidence codes: IBA biological aspect of ancestor; IC inferred by curator; IDA direct assay; IEA electronic annotation; IMP mutant phenotype; ISO sequence orthology; ISS sequence or structural similarity

Genes annotated directly (15):
- trm2 (tRNA (uracil(54)-C(5))-methyltransferase): involved in, ISS
- trm401 (tRNA (cytosine-5-)-methyltransferase): involved in, IMP PMID:30646830; IEA
- trm5 (tRNA (guanine) methyltransferase Trm5): involved in, IEA
- trm6 (translation initiation factor eIF-3 gamma subunit Gcd10): involved in, IDA PMID:35901126; IEA
- trm732 (tRNA methylation protein): involved in, IMP PMID:25404562
- trm61 (tRNA (m1A) methyltransferase complex catalytic subunit Trm61): involved in, IDA PMID:35901126; IEA; IBA
- ppm2 (tRNA methyltransferase Ppm2): involved in, IC
- trm734 (protein Trm734): involved in, IMP PMID:25404562; IBA
- trm141 (actin binding methyltransferase): involved in, IEA
- trm112 (methyltransferase complex regulatory subunit Trm112): involved in, ISO
- tyw3 (wybutosine biosynthesis protein Tyw3): involved in, ISO
- trm402 (tRNA (cytosine-5-)-methyltransferase): involved in, IMP PMID:30646830; IEA
- trm7 (tRNA 2'-O-ribose methyltransferase): involved in, IMP PMID:25404562; IEA
- trm1 (tRNA (guanine-N2)-dimethyltransferase Trm1): involved in, IEA
- trm13 (tRNA 2'-O-methyltransferase Trm13): involved in, IEA; IBA

Genes annotated directly: involved in, IBA (5):
- mss1 (GTPase mss1)
- trm12 (tRNA 4-demethylwyosine alpha-amino-alpha-carboxypropyltransferase Trm12)
- trm44 (tRNA (uracil-O(2)-)-methyltransferase)
- trm8 (tRNA (guanine-N7-)-methyltransferase catalytic subunit Trm8)
- trm9 (tRNA (uridine) methyltransferase trm9)

Further genes annotated to more specific terms (5):
- trm10 (tRNA m(1)G methyltransferase Trm10)
- trm140 (tRNA (cytosine) methyltransferase)
- pmt1 (DNA methyltransferase)
- trm11 (tRNA (guanine-N2-)-methyltransferase catalytic subunit Trm11)
- trm82 (tRNA (guanine-N7-)-methyltransferase subunit Trm82)
